# glutamate-cysteine ligase complex

Organism: Gallus gallus
Source: Gene Ontology annotations
Aspect: cellular component
Evidence codes: IBA biological aspect of ancestor; IEA electronic annotation

An enzyme complex that catalyzes the ligation of L-glutamate to L-cysteine, forming gamma-L-glutamyl-L-cysteine.

Genes annotated directly (2):
- GCLC (glutamate-cysteine ligase catalytic subunit): part of, IBA; IEA
- GCLM (glutamate-cysteine ligase modifier subunit): part of, IBA; IEA

Identifier: GO:0017109
Synonyms: gamma-glutamylcysteine synthetase complex
Parent terms: is a catalytic complex; part of cytoplasm
